# larval lateral sensory cluster

Organism: Drosophila melanogaster
Source: Alliance of Genome Resources curated wild-type expression

Cluster of sense organs, and the somas and dendrites of sensory neurons, located laterally, close to the surface of a larval segment (Campos-Ortega and Hartenstein, 1997). It is located in the niche formed between the lateral transverse muscles and the lateral epidermis (Campos-Ortega and Hartenstein, 1997). The pattern of sense organs and neurons is highly similar in segments A1-7, and slightly modified in the thoracic segments (Campos-Ortega and Hartenstein, 1997). The axons of most neurons in this cluster fasciculate with the intersegmental nerve (Campos-Ortega and Hartenstein, 1997).

Genes expressed here (2):
- stan (starry night): (embryonic stage 15, immunohistochemistry) PMID:19146847; (embryonic stage 13, immunohistochemistry) PMID:19146847; 1 more
- unc-119 (unc-119): (embryonic stage 16, RNA in situ) PMID:10858820; (embryonic stage 17, RNA in situ) PMID:10858820

Further genes annotated to more specific terms (28):
ato, betaTub56D, betaTub60D, CAP, cora, dila, dimm, Doc1, Doc2, Doc3, dsx-c73A, Eaat2, fend, Ilk, Kap3, Klp64D, ninaG, nub, Phm, pinta, Poxn, pros, rho, robo1, salm,
sr, tau, tx

Identifier: FBbt:00007297
Synonyms: embryonic/larval thoracic/abdominal lateral sensory cluster; larval thoracic/abdominal lateral sensory cluster; lateral group of sensory organs
Parent terms: is a sensory cluster; part of larva
Child terms with annotated genes: larval lateral sensory cluster of A1-7 (24); larval thoracic lateral sensory cluster (4)
